# L-826,141

Organism: Homo sapiens
Source: Harmonizome dataset CTD Gene-Chemical Interactions
Set type: chemical
Association: gene-chemical associations by manual literature curation
Measurement: association by literature curation

Genes (9):
CFTR, PDE3A, PDE3B, PDE4A, PDE4B, PDE4C, PDE4D, PDE7A, PDE8B

Link: http://ctdbase.org/detail.go?type=chem&acc=C459562
